Kinase: MYO3A (myosin IIIA)
Organism: Homo sapiens
Source: KEA3, PhosphoSitePlus 2021 library
Content: substrates from PhosphoSitePlus

Substrates (1):
MYO3A
